# KCMF1 (potassium channel modulatory factor 1)

Organism: Homo sapiens
Source: ChEA3 tissue library, muscle
Content: genes co-expressed with the factor in samples of this tissue

Co-expressed genes (300):
FAM220A, POPDC3, TMEM233, UBE2QL1, ILRUN, COX10, SRRD, EIF4E3, UBE2D4, EPM2A, DUSP3, YIPF7, SETD3, ST3GAL3, TAPT1, GID4, LTAP1, NIPSNAP2, PDHX, UBE2D1, LSMEM1, DUSP13B, TMEM38A, IMPA2, GYG1,
PLAAT1, RPUSD4, PHYH, DUSP28, CKM, HJV, PGM1, RAF1, WWP1, KCNS3, PPM1B, GKAP1, FBXL17, ASB8, UBE2G1, PHKA1, ANKRD40, TADA2B, C22orf39, CLIC5, SMCO1, SLAIN2, AKTIP, BTBD6, KPNA3,
SLC25A12, SAMM50, RPL3L, LRRC20, UBAC1, NRDC, AIMP2, CHCHD3, ANKRD46, USP38, FUNDC2, COA8, ASB12, NMNAT3, NIPSNAP3B, OSBPL1A, SHISA4, ANKRD23, ENO3, CUTC, MAF1, PLPBP, TMOD4, DCUN1D2, E2F6,
DUSP26, MYOZ3, DBNDD2, ATPAF1, PRKAB2, GOT2, NGRN, CUL4A, SUCLA2, SLC25A4, ST6GALNAC2, FAM78B, PKIA, PPP3CB, PYGM, CD38, MYOZ1, TM6SF1, CAB39, CNBP, PRKN, ALKBH5, PPP6C, TMEM143, ESRRA,
DNAJB6, DHRS7C, C11orf71, FAM47E-STBD1, MB, GRSF1, RNF157, NAA30, COQ2, PLPP7, UQCRFS1, MRPS18B, COQ8A, SCN1B, C19orf47, PRKAR2A, PEBP4, SGCG, CUL2, DUSP29, AKAP7, CACNG6, ADSS1, DCAF6, CDC37L1,
FEM1A, ENSA, SPRYD7, CMBL, KCNJ11, UCP3, GNPAT, IPO13, RORC, ACYP2, BTBD1, TSPAN7, ATG4D, KEAP1, FOXO4, CLYBL, FECH, DNASE1L1, ALDH5A1, UBL4A, PHKB, STAU2, RWDD2B, SDHB, TMEM11,
FASTKD5, GTF3A, RNF10, DIS3L, CHRNA10, PPTC7, RP11-320L11.2, CLCN4, FXN, DDO, CCDC69, COQ7, PEX5, KBTBD12, CACNA2D3, VDAC3, HADH, PRKCQ, NKAIN1, CIPC, KCNA7, KCNJ12, NDRG2, SYNPO, ACAT1,
DYM, ISCA1, EEF1A2, HSPB8, IDH2, CHCHD4, COQ10A, ACADM, KAT2B, FITM1, AMIGO1, PRADC1, MAPK12, DVL1, DCAF5, COQ9, XTBD1, RPP14, AGMAT, CYC1, FBXO6, CRYAB, P2RY2, COQ6, C1orf21,
AP3S2, HCCS, CCDC43, RILP, HSF2, KRT8P12, OSBPL11, PHKG1, ASB2, MRPS24, FBP2, CASQ1, DNAJA3, LMO1, PRKRA, LRRC2, PPP1R3C, COBL, SATB1, MACROD1, GAMT, LRRC39, TRMT1L, PTPN3, PGAM2,
TMEM52, HADHB, CAP2, NEURL1, TMLHE, JPH1, CKMT2, GPR157, RAB10, KLHL34, RRAGD, KLHL38, NRG4, CAMK2A, NFE2L1, ACADS, PIP4K2B, PPP1R1A, TIMM21, CAMK2G, SFXN4, CDNF, PARVB, MYADML2, DDX59,
DEXI, LIN7B, PDCD2L, TCAIM, STBD1, FXYD1, BCL7B, MAOB, RNF128, ADSL, ORAI1, NDUFB10, ARMH3, YWHAG, OGDH, KIF1C, UQCC1, PSTPIP2, MYLK2, MSS51, ANK1, C3orf18, VPS4A, HSDL2, LINGO4,
RTN4IP1, FKBP3, HIBADH, FHL3, BHLHE41, SLN, ASB15, UBAP1, RPP25L, CNNM4, VAPB, BOLL, SLC25A11, PTGES3L, PGPEP1L, SLC25A30, FBXO34, APOBEC2, CACNG1, GFM1, IDI2, WI2-1896O14.1, EIF3J, NXPE3, GUF1
